ZNF333 human tf ARCHS4 coexpression
Homo sapiens, Enrichr library ARCHS4 TFs Coexp

Set type: genes whose expression correlates most with the named gene across public RNA-seq samples
Resource: http://amp.pharm.mssm.edu/archs4

Genes (299):
TRIM73, RPAP2, MAS1, KB-1980E6.2, RPGRIP1, EFCAB12, SRD5A1, PPARA, GPLD1, RP11-113I24.1, AP002962.1, ASPA, PCNX2, SLC35E3, AC156455.2, GYG2P1, TMEM213, PTGR3, MGAT4C, AC024560.3, AC073065.3, AL023806.1, STPG1, GLIPR1L2, ZBTB25,
ZNF670-ZNF695, KLRD1, DDHD1, ASB4, NPFFR1, WTIP, RP5-1063M23.3, WHAMMP3, TCEANC2, ZNF471, CA5B, Z97634.3, ACOT11, DCUN1D3, SEZ6, RP11-484L7.2, RHD, STK33, IGFL4, ABCA9, KIR3DX1, HTN1, CHST12, RP11-229P13.2, CFAP97D1,
CCDC125, ZC3H11D, RSKR, TIGD1, ZBTB8A, FSIP2, KIAA1328, HMGN1P14, RP11-749H20.3, ZNF382, HELB, POTEC, OR7D2, RPS6KA5, REXO1L1P, TSLIG3C, UNC80, HNRNPA1P54, ANKLE1, ZNF527, PATE4, INTU, SCIN, SLC25A48, CPEB1,
PARP15, RP11-24B13.2, C5AR2, GTF2IRD2, EPPIN, FRK, SLC14A2, RP1-76C18.1, TMEM68, FAM241A, AFMID, MPLKIP, AKR1B15, NAALADL2, OR11A1, MTRFR, ATP9B, LRTM1, ZNF37BP, F2RL3, HLA-L, CTC-281F24.3, RP11-646I6.3, SPATA4, AC006509.7,
CCDC122, YIPF4, LINC02898, ZNF200, KIF6, SFI1, OPRM1, PKD1L2, PIAS2, NUGGC, ADAM32, EFCAB6, RP11-536C10.3, NOPCHAP1, ALG11, ATXN3, TEX35, CCDC144A, SPTLC3, CYB5R5, RP11-111M22.2, NOG, ZNF320, PCSK5, ZNF688,
CRYBB2P1, PTGIR, CYB5R4, EFCAB3, ODF2L, WFDC1, DOCK8-AS1, RP11-74M13.4, SRGAP1, ZDHHC15, MYO15A, RASEF, ANKRD36BP2, SPATA17, GPR35, CCDC169, CTD-2521M24.4, TMC2, GBP1P1, LYPD4, ZNF891, RP11-169L17.3, CCDC30, HTN3, TLCD2,
NPAP1, BTBD7P1, TMEM212, NXNL2, HTRA4, RP11-154D6.2, ERVW-1, MIPOL1, RP11-526A4.1, DYNAP, MOGAT3, AC008072.1, ATP6AP1L, METTL21A, FGF13, SLC25A45, CEP43, RP11-307A17.2, MYADML, NUBPL, TMEM192, GCM1, TOGARAM2, TRIM72, PDZD7,
ANKRD20A19P, CLN5, C12orf76, C2orf92, ZNF793, DELEC1, CA5A, ZNF397, KYNU, RAD52, PDE11A, SHISA9, SLC60A2P1, DMAC2L, TPTE2P2, FBXO15, SHC4, BCDIN3D, IZUMO2, ALG14, SCLY, FOXL2NB, SENP7, TPH2, ZNF26,
RP11-93O17.2, KCNJ5, RP5-1000K24.2, ZNF37A, PPIAL4G, TEX9, HYKK, RP11-484L7.1, SUZ12P1, MYLK3, FAM228B, GPR137C, LHFPL5, PRDM7, C4orf36, LPIN3, PRDM5, XPNPEP3, OLA1P3, RP11-47I22.4, GALR1, AP4S1, ZNF70, CHRM5, RP5-928E24.4,
TRIM41, WDPCP, SZT2, PPP5D1P, TTC7B, GADL1, FAM221A, ZNF713, KIAA2012, KCNE4, MYO3B, CFAP69, PCDHA4, ZNF665, EYA1, RP11-153M7.3, ALPK1, GSTO2, ZNF519, CNR2, GNRHR2, ZSCAN30, ZBTB8B, RP11-455G16.1, TRAPPC3L,
CTD-2554C21.2, KCNV1, XKR9, ZNF562, ADAMTSL3, CHST5, RILPL1, CAPS2, CFAP92, HCAR1, B4GALNT2, SLFN12L, CYP46A1, ASB3, RP11-10O17.1, NEK8, ROCK1P1, ORC4, FTO, RPS3AP46, LRRC74B, SHOX, CDKL5, ZNF716, MTHFD2P1,
CYSLTR1, C2orf81, RP11-354K4.1, FAM47E, TCAF2, CSTPP1, ZNF506, TMEM182, LDHAL6CP, SPATA6L, SLC22A25, C12orf60, ASTN2, MCF2L2, CDKL1, ZNF969P, BLOC1S6, CACNA1A, INO80C, PGBD4, ZNF347, ZNF66, RP11-44F14.1, SULT1B1
